# forebrain (part 3 of 3)

Organism: Danio rerio
Source: Alliance of Genome Resources curated wild-type expression
Aspect: zebrafish anatomy
Further genes annotated only to more specific terms: 2190

The most anterior region the brain including both the telencephalon and diencephalon.

Genes expressed here, continued:
- prkacba (protein kinase, cAMP-dependent, catalytic, beta a): (Hatching:Long-pec, RNA in situ) PMID:30468770
- prmt1: (Pharyngula:Prim-5, immunohistochemistry) PMID:21214862; (Pharyngula:Prim-5, RNA in situ) PMID:21214862
- prmt7: (Pharyngula:Prim-5, RNA in situ) PMID:26186943
- prnpb: (Pharyngula:Prim-15, RNA in situ) PMID:19278297
- prom1a: (Adult, RNA in situ) PMID:23723983
- prph: (Larval:Protruding-mouth, RNA in situ) PMID:30165106; (Larval:Day 4, RNA in situ) PMID:30165106; 1 more
- prr12a (proline rich 12a): (Larval:Protruding-mouth, RNA in situ) PMID:38674426; (Pharyngula:Prim-5, RNA in situ) PMID:38674426
- prr12b: (Pharyngula:Prim-5, RNA in situ) PMID:38674426; (Larval:Protruding-mouth, RNA in situ) PMID:38674426
- prtgb: (Segmentation:10-13 somites, RNA in situ) PMID:16881056
- psenen: (Pharyngula:Prim-5, RNA in situ) PMID:16464238
- ptbp1b: (Pharyngula:Prim-5, RNA in situ)
- ptch1: (Segmentation:26+ somites, RNA in situ) PMID:19540935; (Pharyngula:Prim-5, RNA in situ) PMID:19540935
- ptch2: (Segmentation:10-13 somites, RNA in situ) PMID:18358464; (Segmentation:20-25 somites, RNA in situ) PMID:25001599; 7 more
- pth1a: (Adult, RT-PCR) PMID:24169558
- pth1b: (Adult, RT-PCR) PMID:24169558
- pth2: (Segmentation:20-25 somites, RNA in situ) PMID:21880859; (Segmentation:26+ somites, RNA in situ) PMID:21880859
- pth2ra: (Segmentation:26+ somites, RNA in situ) PMID:21880859; (Hatching:Long-pec, RNA in situ) PMID:21880859
- ptn: (Pharyngula:Prim-15, RNA in situ); (Pharyngula:Prim-5, RNA in situ); 3 more
- ptprk: (Pharyngula:High-pec, RNA in situ); (Hatching:Long-pec, RNA in situ)
- ptprn2l: (Segmentation:14-19 somites, RNA in situ)
- ptpro: (Segmentation:26+ somites, RNA in situ) PMID:23361036; (Segmentation:14-19 somites, RNA in situ) PMID:23361036; 3 more
- ptprz1b: (Pharyngula:High-pec, RNA in situ); (Hatching:Long-pec, RNA in situ); 3 more
- pum3: (Pharyngula:High-pec, RNA in situ); (Hatching:Long-pec, RNA in situ)
- pwp2h: (Hatching:Long-pec, RNA in situ) PMID:21954116; (Pharyngula:Prim-5, RNA in situ) PMID:21954116
- pxylp1: (Segmentation:20-25 somites, RNA in situ); (Pharyngula:Prim-5, RNA in situ); 2 more
- qki2: (Pharyngula:Prim-15, RNA in situ); (Segmentation:14-19 somites, RNA in situ) PMID:26727370; 2 more
- qkib: (Segmentation:14-19 somites, RNA in situ) PMID:26727370; (Larval:Protruding-mouth, RNA in situ) PMID:26727370
- r3hdm1: (Pharyngula:Prim-5, RNA in situ)
- rab11bb: (Pharyngula:Prim-25, RNA in situ); (Pharyngula:Prim-15, RNA in situ)
- rab11fip4a: (Pharyngula:Prim-15, RNA in situ) PMID:16457799; (Segmentation:14-19 somites, RNA in situ)
- rab33a: (Pharyngula:Prim-25, RNA in situ) PMID:30755680; (Pharyngula:Prim-5, RNA in situ) PMID:30755680
- rab33ba: (Pharyngula:Prim-5, RNA in situ) PMID:30755680; (Pharyngula:Prim-25, RNA in situ) PMID:30755680
- rab40c: (Segmentation:14-19 somites, RNA in situ)
- rab5aa: (Pharyngula:Prim-5, RNA in situ) PMID:25478908
- rac3a: (Pharyngula:Prim-5, RNA in situ); (Pharyngula:Prim-15, RNA in situ); 3 more
- rarab (retinoic acid receptor, alpha b): (Hatching:Long-pec, RNA in situ) PMID:16455309; (Segmentation:14-19 somites, RNA in situ); 2 more
- rars1: (Hatching:Long-pec, RNA in situ); (Pharyngula:High-pec, RNA in situ)
- rasgef1ba (RasGEF domain family, member 1Ba): (Hatching:Long-pec, RNA in situ) PMID:17239665; (Segmentation:20-25 somites, RNA in situ) PMID:17239665
- rasgrp3: (Pharyngula:Prim-5, RNA in situ) PMID:19308258
- rasl11b: (Segmentation:20-25 somites, RNA in situ); (Pharyngula:Prim-25, RNA in situ); 4 more
- rax (retina and anterior neural fold homeobox): (Pharyngula:Prim-25, RNA in situ) PMID:17604726; (Pharyngula:Prim-5, RNA in situ) PMID:17604726; 1 more
- rbmx: (Pharyngula:Prim-5, RNA in situ) PMID:15895365; (Hatching:Long-pec, RNA in situ) PMID:15895365; 1 more
- rcc1: (Pharyngula:High-pec, RNA in situ); (Hatching:Long-pec, RNA in situ)
- rfx2: (Segmentation:26+ somites, RNA in situ); (Segmentation:20-25 somites, RNA in situ); 1 more
- rfx4: (Segmentation:20-25 somites, RNA in situ) PMID:29243319
- rgma: (Pharyngula:Prim-5, RNA in situ)
- rgmb: (Pharyngula:Prim-15, RNA in situ); (Pharyngula:High-pec, RNA in situ); 2 more
- rgmd: (Pharyngula:Prim-25, RNA in situ); (Pharyngula:Prim-15, RNA in situ); 3 more
- riox2 (ribosomal oxygenase 2): (Pharyngula:Prim-15, RNA in situ); (Pharyngula:Prim-25, RNA in situ)
- rnd3a: (Pharyngula:Prim-5, RNA in situ); (Segmentation:14-19 somites, RNA in situ)
- rnf152: (Pharyngula:Prim-5, RNA in situ) PMID:29276941
- robo1: (Pharyngula:Prim-5, RNA in situ) PMID:16033800
- robo2: (Pharyngula:Prim-5, RNA in situ) PMID:16033800; (Larval:Day 4, RNA in situ) PMID:19765300
- robo3: (Pharyngula:Prim-5, RNA in situ) PMID:16033800
- robo4: (Pharyngula:Prim-5, RNA in situ) PMID:16033800; (Pharyngula:Prim-5, RNA in situ) PMID:17708418
- rock1: (Pharyngula:Prim-25, RNA in situ) PMID:23213468
- roraa: (Larval:Protruding-mouth, RNA in situ) PMID:17685489
- rpl7l1: (Hatching:Long-pec, RNA in situ); (Pharyngula:Prim-15, RNA in situ); 2 more
- rrad: (Larval:Day 5, RNA in situ)
- rrm1 (ribonucleotide reductase M1 polypeptide): (Segmentation:14-19 somites, RNA in situ)
- rrm2: (Pharyngula:High-pec, RNA in situ); (Hatching:Long-pec, RNA in situ)
- rrp12: (Pharyngula:Prim-5, RNA in situ); (Segmentation:20-25 somites, RNA in situ); 1 more
- rrp36: (Pharyngula:Prim-15, RNA in situ); (Pharyngula:High-pec, RNA in situ); 2 more
- rspo2: (Hatching:Long-pec, RNA in situ) PMID:33712657
- rspo3 (R-spondin 3): (Pharyngula:High-pec, RNA in situ); (Pharyngula:Prim-5, RNA in situ) PMID:33712657; 5 more
- rtca: (Pharyngula:Prim-25, RNA in situ); (Pharyngula:Prim-15, RNA in situ); 5 more
- rtn4a (reticulon 4a): (Pharyngula:Prim-5, immunohistochemistry) PMID:24755266; (Hatching:Long-pec, RNA in situ) PMID:24755266
- rtn4b: (Pharyngula:Prim-5, immunohistochemistry) PMID:24755266; (Pharyngula:Prim-5, RNA in situ) PMID:24755266; 1 more
- rtn4r: (Pharyngula:Prim-25, RNA in situ) PMID:19041397; (Larval:Day 4, RNA in situ) PMID:19041397
- s1pr2: (Segmentation:20-25 somites, RNA in situ) PMID:25555130; (Segmentation:10-13 somites, RNA in situ) PMID:25555130; 2 more
- sall1a: (Pharyngula:Prim-5, RNA in situ) PMID:38850245
- sall3a: (Pharyngula:Prim-5, RNA in situ) PMID:38850245
- sall3b (spalt-like transcription factor 3b): (Pharyngula:Prim-5, RNA in situ) PMID:38850245
- sall4: (Pharyngula:Prim-5, RNA in situ) PMID:38850245
- sash1a: (Pharyngula:Prim-5, RNA in situ) PMID:37741309; (Larval:Day 6, RNA in situ) PMID:26637167; 1 more
- satb1a: (Pharyngula:Prim-25, RNA in situ); (Pharyngula:Prim-15, RNA in situ)
- satb2: (Hatching:Long-pec, RNA in situ) PMID:21089028; (Pharyngula:Prim-25, RNA in situ) PMID:21089028
- saxo6: (Segmentation:14-19 somites, RNA in situ) PMID:27658201
- sb:cb1050: (Segmentation:14-19 somites, RNA in situ)
- sb:cb11: (Segmentation:20-25 somites, RNA in situ); (Segmentation:26+ somites, RNA in situ); 1 more
- sb:cb222: (Segmentation:14-19 somites, RNA in situ)
- sb:cb306: (Segmentation:26+ somites, RNA in situ); (Pharyngula:Prim-5, RNA in situ); 4 more
- sb:cb338: (Pharyngula:Prim-15, RNA in situ); (Pharyngula:Prim-5, RNA in situ); 5 more
- sb:cb951: (Pharyngula:Prim-5, RNA in situ); (Segmentation:20-25 somites, RNA in situ); 3 more
- sb:cb979: (Pharyngula:Prim-25, RNA in situ); (Hatching:Long-pec, RNA in situ); 2 more
- sb:eu956 (sb:eu956): (Hatching:Long-pec, RNA in situ); (Pharyngula:Prim-15, RNA in situ); 2 more
- sbf1: (Pharyngula:Prim-5, RNA in situ) PMID:40066109; (Larval:Protruding-mouth, RNA in situ) PMID:40066109
- sbno2a: (Pharyngula:Prim-5, RNA in situ) PMID:20503374
- scinla (scinderin like a): (Segmentation:26+ somites, RNA in situ) PMID:12629212
- scn1laa: (Larval:Protruding-mouth, RNA in situ) PMID:24002024
- scn1lab: (Larval:Protruding-mouth, RNA in situ) PMID:24002024
- scn8aa: (Hatching:Long-pec, RNA in situ) PMID:11410161
- scpep1: (Hatching:Long-pec, RNA in situ); (Pharyngula:High-pec, RNA in situ)
- scrt1a: (Segmentation:10-13 somites, RNA in situ) PMID:21448584; (Larval:Protruding-mouth, RNA in situ) PMID:21448584
- scrt1b: (Larval:Protruding-mouth, RNA in situ) PMID:21448584; (Segmentation:20-25 somites, RNA in situ) PMID:21448584
- scrt2: (Larval:Protruding-mouth, RNA in situ) PMID:21448584
- scube1: (Segmentation:26+ somites, RNA in situ) PMID:22609552; (Pharyngula:Prim-5, RNA in situ) PMID:22609552
- scube2: (Pharyngula:Prim-5, RNA in situ) PMID:15660164
- scube3: (Pharyngula:Prim-5, RNA in situ) PMID:22609552
- sdc4: (Pharyngula:Prim-5, RNA in situ) PMID:23434743; (Hatching:Long-pec, RNA in situ) PMID:27143125
- sema3d: (Pharyngula:Prim-5, RNA in situ) PMID:16033800; (Segmentation:20-25 somites, RNA in situ) PMID:33925390
- sema4d: (Pharyngula:Prim-5, RNA in situ) PMID:23466355
- sema6ba: (Hatching:Long-pec, RNA in situ) PMID:22330030
- sema6d (semaphorin 6D): (Pharyngula:Prim-15, RNA in situ); (Pharyngula:High-pec, RNA in situ); 6 more
- sesn1: (Pharyngula:Prim-5, RNA in situ); (Pharyngula:Prim-15, RNA in situ); 3 more
- sfrp1a: (Pharyngula:Prim-5, RNA in situ) PMID:16854974
- sfrp5: (Pharyngula:Prim-5, RNA in situ) PMID:16854974; (Segmentation:14-19 somites, RNA in situ)
- sh2b1: (Hatching:Long-pec, RNA in situ) PMID:40915553; (Pharyngula:Prim-5, RNA in situ) PMID:40915553
- sh2b2: (Pharyngula:Prim-5, RNA in situ) PMID:40915553; (Hatching:Long-pec, RNA in situ) PMID:40915553
- sh2b3: (Hatching:Long-pec, RNA in situ) PMID:40915553; (Pharyngula:Prim-5, RNA in situ) PMID:40915553
- sh3gl2a (SH3 domain containing GRB2 like 2a, endophilin A1): (Segmentation:14-19 somites, RNA in situ)
- shank3a: (Larval:Protruding-mouth, RNA in situ) PMID:27562614; (Hatching:Long-pec, RNA in situ) PMID:25882707; 2 more
- shank3b: (Hatching:Long-pec, RNA in situ) PMID:25882707; (Hatching:Long-pec, RNA in situ) PMID:27562614; 2 more
- shdb: (Segmentation:20-25 somites, RNA in situ); (Pharyngula:High-pec, RNA in situ); 5 more
- shha (sonic hedgehog signaling molecule a): (Pharyngula:Prim-5, RNA in situ) PMID:8787757; (Pharyngula:Prim-5, RNA in situ) PMID:19443571; 20 more
- shhb: (Segmentation:14-19 somites, RNA in situ); (Segmentation:14-19 somites, RNA in situ) PMID:21539831; 13 more
- shisa2a: (Segmentation:14-19 somites, RNA in situ)
- shroom2a (shroom family member 2a): (Segmentation:14-19 somites, RNA in situ)
- si:ch211-222l21.1: (Pharyngula:Prim-25, RNA in situ); (Hatching:Long-pec, RNA in situ)
- si:dkey-204f11.66p: (Segmentation:20-25 somites, RNA in situ); (Segmentation:26+ somites, RNA in situ); 3 more
- si:dkey-229b18.3: (Pharyngula:Prim-5, RNA in situ); (Pharyngula:Prim-25, RNA in situ)
- si:dkey-239d21.1: (Segmentation:14-19 somites, RNA in situ)
- si:dkey-56m19.5: (Pharyngula:Prim-15, RNA in situ); (Pharyngula:Prim-5, RNA in situ); 2 more
- si:dkeyp-116h7.2: (Hatching:Long-pec, RNA in situ); (Pharyngula:High-pec, RNA in situ)
- sid4: (Pharyngula:Prim-5, RT-PCR) PMID:15936329
- sim1a: (Segmentation:14-19 somites, RNA in situ) PMID:21148001
- sipa1l1 (signal-induced proliferation-associated 1 like 1): (Segmentation:14-19 somites, RNA in situ)
- six3a: (Segmentation:10-13 somites, RNA in situ) PMID:11124801; (Larval:Protruding-mouth, RNA in situ) PMID:23458150; 1 more
- six3b: (Larval:Day 4, RNA in situ) PMID:37746814; (Pharyngula:High-pec, RNA in situ); 15 more
- six7: (Hatching:Long-pec, RNA in situ) PMID:29544468
- skp2: (Pharyngula:Prim-5, RNA in situ)
- slbp: (Pharyngula:Prim-25, RNA in situ); (Pharyngula:High-pec, RNA in situ); 2 more
- slc16a1b: (Segmentation:14-19 somites, RNA in situ)
- slc16a2 (solute carrier family 16 member 2): (Pharyngula:Prim-5, RNA in situ) PMID:23161551
- slc16a3b: (Pharyngula:Prim-15, RNA in situ); (Segmentation:26+ somites, RNA in situ); 3 more
- slc17a6a: (Larval:Day 5, RNA in situ) PMID:41822750
- slc1a2b: (Adult, RNA in situ) PMID:34716961; (Pharyngula:Prim-5, RNA in situ); 2 more
- slc25a55a: (Hatching:Long-pec, RNA in situ); (Pharyngula:High-pec, RNA in situ)
- slc39a7: (Pharyngula:Prim-5, RNA in situ) PMID:22912764
- slc6a1b: (Pharyngula:Prim-25, RNA in situ); (Pharyngula:High-pec, RNA in situ); 2 more
- slc6a4a: (Larval:Day 6, RT-PCR) PMID:17761399
- slc71a1-1 (solute carrier family 71 member 1-1): (Pharyngula:Prim-5, RNA in situ) PMID:36124551
- slc71a1-2: (Pharyngula:Prim-5, RNA in situ) PMID:36124551
- slco1c1: (Hatching:Long-pec, RNA in situ) PMID:31797746
- slit1a: (Pharyngula:Prim-15, RNA in situ) PMID:15716341; (Pharyngula:Prim-15, RNA in situ) PMID:21115611; 2 more
- slit1b: (Pharyngula:Prim-5, RNA in situ) PMID:15716341; (Pharyngula:Prim-15, RNA in situ) PMID:15716341
- slit2: (Pharyngula:Prim-15, RNA in situ) PMID:15716341; (Pharyngula:Prim-15, RNA in situ) PMID:21115611; 5 more
- slit3: (Pharyngula:Prim-5, RNA in situ) PMID:16033800; (Pharyngula:Prim-5, RNA in situ) PMID:15716341; 1 more
- smarcd3b: (Segmentation:14-19 somites, RNA in situ) PMID:17210915
- smc2: (Larval:Day 4, RNA in situ) PMID:34572426; (Larval:Protruding-mouth, RNA in situ) PMID:34572426
- smo: (Pharyngula:Prim-5, RNA in situ) PMID:11493557
- sncb: (Hatching:Long-pec, RNA in situ) PMID:29344929; (Pharyngula:Prim-5, RNA in situ) PMID:22128150
- sncgb: (Pharyngula:Prim-15, RNA in situ); (Pharyngula:Prim-25, RNA in situ)
- snu13b: (Pharyngula:Prim-15, RNA in situ); (Pharyngula:Prim-25, RNA in situ)
- snx15: (Pharyngula:High-pec, RNA in situ); (Pharyngula:Prim-25, RNA in situ); 2 more
- sorbs3: (Pharyngula:Prim-15, RNA in situ) PMID:24004948; (Segmentation:20-25 somites, RNA in situ) PMID:24004948
- sox10: (Pharyngula:Prim-15, RNA in situ) PMID:33439865
- sox11a: (Segmentation:14-19 somites, RNA in situ); (Pharyngula:Prim-5, RNA in situ); 2 more
- sox13 (SRY-box transcription factor 13): (Segmentation:14-19 somites, RNA in situ)
- sox19a: (Pharyngula:Prim-5, RNA in situ); (Pharyngula:Prim-25, RNA in situ); 2 more
- sox19b: (Pharyngula:Prim-25, RNA in situ); (Pharyngula:High-pec, RNA in situ); 3 more
- sox1a: (Pharyngula:High-pec, RNA in situ); (Hatching:Long-pec, RNA in situ); 9 more
- sox1b: (Segmentation:10-13 somites, RNA in situ) PMID:16408288
- sox2: (Segmentation:20-25 somites, RNA in situ); (Segmentation:14-19 somites, RNA in situ); 8 more
- sox3 (SRY-box transcription factor 3): (Pharyngula:Prim-5, RNA in situ) PMID:17050627; (Segmentation:20-25 somites, RNA in situ); 2 more
- sox4b: (Pharyngula:Prim-15, RNA in situ); (Pharyngula:Prim-25, RNA in situ)
- sox5: (Pharyngula:High-pec, RNA in situ); (Hatching:Long-pec, RNA in situ); 5 more
- sox9a: (Pharyngula:Prim-5, RNA in situ) PMID:24818983; (Pharyngula:Prim-5, RNA in situ) PMID:15689370; 3 more
- sox9b: (Segmentation:14-19 somites, RNA in situ) PMID:24818983; (Segmentation:26+ somites, RNA in situ); 5 more
- sp8a: (Pharyngula:Prim-5, RNA in situ); (Pharyngula:Prim-25, RNA in situ); 4 more
- sp8b (sp8 transcription factor b): (Pharyngula:Prim-5, RNA in situ) PMID:38850245
- spg11: (Larval:Day 4, RNA in situ) PMID:30165106; (Hatching:Long-pec, RNA in situ) PMID:30165106; 1 more
- spon1a: (Pharyngula:Prim-5, RNA in situ) PMID:9441663
- spon1b: (Pharyngula:Prim-5, RNA in situ) PMID:9441663
- spout1 (SPOUT domain containing methyltransferase 1): (Hatching:Long-pec, RNA in situ); (Pharyngula:High-pec, RNA in situ)
- spry2: (Pharyngula:Prim-5, RNA in situ) PMID:19500562
- spry4: (Pharyngula:Prim-25, RNA in situ); (Pharyngula:Prim-15, RNA in situ); 6 more
- src: (Segmentation:26+ somites, RNA in situ); (Pharyngula:Prim-5, RNA in situ); 1 more
- srm: (Pharyngula:Prim-5, RNA in situ)
- st8sia1 (ST8 alpha-N-acetyl-neuraminide alpha-2,8-sialyltransferase 1): (Segmentation:14-19 somites, RNA in situ) PMID:18642128
- st8sia2: (Segmentation:14-19 somites, RNA in situ); (Segmentation:26+ somites, RNA in situ) PMID:17462622
- st8sia3: (Pharyngula:Prim-25, RNA in situ) PMID:18642128
- star: (Hatching:Long-pec, RNA in situ) PMID:26426478
- stm: (Segmentation:20-25 somites, RNA in situ)
- stmn2a: (Hatching:Long-pec, RNA in situ) PMID:20621975
- stmn2b: (Hatching:Long-pec, RNA in situ) PMID:20621975
- stmn4: (Segmentation:20-25 somites, RNA in situ); (Segmentation:26+ somites, RNA in situ); 1 more
- stmn4l: (Segmentation:20-25 somites, RNA in situ); (Pharyngula:Prim-15, RNA in situ); 4 more
- stum: (Pharyngula:Prim-5, RNA in situ)
- sulf1: (Segmentation:14-19 somites, RNA in situ) PMID:23583585; (Segmentation:14-19 somites, RNA in situ) PMID:20981828; 2 more
- sulf2a: (Segmentation:14-19 somites, RNA in situ) PMID:20981828; (Segmentation:20-25 somites, RNA in situ) PMID:20981828
- sulf2b: (Segmentation:20-25 somites, RNA in situ) PMID:20981828
- syngap1a: (Hatching:Long-pec, RNA in situ) PMID:25882707
- syngr1a (synaptogyrin 1a): (Hatching:Long-pec, RNA in situ); (Pharyngula:High-pec, RNA in situ)
- synprb: (Larval:Day 5, RNA in situ)
- syt4: (Pharyngula:Prim-5, RNA in situ); (Segmentation:26+ somites, RNA in situ); 1 more
- tac1: (Pharyngula:High-pec, RNA in situ) PMID:23528978; (Pharyngula:Prim-25, RNA in situ) PMID:23528978; 1 more
- tac3a: (Adult, RT-PCR) PMID:22689988
- tac3b (tachykinin precursor 3b): (Adult, RT-PCR) PMID:22689988
- tacc2: (Segmentation:14-19 somites, RNA in situ); (Segmentation:20-25 somites, RNA in situ); 2 more
- tacr3a: (Adult, RT-PCR) PMID:22689988
- tacr3l: (Adult, RT-PCR) PMID:22689988
- tardbpb: (Larval:Day 6, RNA in situ) PMID:17984093
- tbc1d10aa: (Larval:Day 5, RNA in situ) PMID:34843939; (Larval:Protruding-mouth, RNA in situ) PMID:34843939; 3 more
- tbc1d10ab: (Hatching:Long-pec, RNA in situ) PMID:34843939; (Pharyngula:Prim-5, RNA in situ) PMID:34843939; 3 more
- tbc1d10b: (Hatching:Long-pec, RNA in situ) PMID:34843939; (Larval:Days 7-13, RNA in situ) PMID:34843939; 3 more
- tbr1b: (Hatching:Long-pec, RNA in situ) PMID:10072792; (Pharyngula:Prim-5, RNA in situ) PMID:10072792; 1 more
- tcf12: (Pharyngula:Prim-5, RNA in situ) PMID:31188878
- tcf7l2: (Hatching:Long-pec, RNA in situ) PMID:12204269
- tenm1: (Larval:Day 4, RNA in situ) PMID:30914911; (Hatching:Long-pec, RNA in situ) PMID:30914911; 2 more
- tenm3: (Segmentation:20-25 somites, RNA in situ) PMID:10495292; (Pharyngula:Prim-5, RNA in situ); 1 more
- tent5aa: (Hatching:Long-pec, RNA in situ) PMID:26426478
- tfap2a: (Pharyngula:Prim-5, RNA in situ) PMID:15944192
- tfap2b: (Pharyngula:Prim-5, RNA in situ) PMID:15944192
- th: (Pharyngula:Prim-5, RNA in situ) PMID:17088561; (Hatching:Long-pec, RNA in situ) PMID:18638558; 2 more
- thraa: (Pharyngula:Prim-5, RNA in situ) PMID:24877564
- tjp1a: (Segmentation:14-19 somites, immunohistochemistry) PMID:19759292
- tjp2a: (Larval:Day 4, RNA in situ) PMID:17632043
- tjp2b (tight junction protein 2b (zona occludens 2)): (Larval:Day 4, RNA in situ) PMID:17632043
- tle3a: (Pharyngula:Prim-15, RNA in situ); (Pharyngula:Prim-25, RNA in situ)
- tln1: (Larval:Day 6, RNA in situ) PMID:26637167
- tlr3: (Segmentation:26+ somites, RNA in situ) PMID:15829296
- tlr4bb: (Segmentation:20-25 somites, RNA in situ); (Segmentation:26+ somites, RNA in situ); 4 more
- tmem200a: (Pharyngula:Prim-25, RNA in situ); (Pharyngula:Prim-15, RNA in situ); 5 more
- tmem59l (transmembrane protein 59-like): (Pharyngula:Prim-5, RNA in situ); (Segmentation:26+ somites, RNA in situ); 5 more
- tmsb2: (Segmentation:20-25 somites, RNA in situ) PMID:24732964
- top2b (DNA topoisomerase II beta): (Segmentation:26+ somites, RNA in situ) PMID:22111588; (Larval:Protruding-mouth, RNA in situ) PMID:22111588
- tph1a: (Larval:Protruding-mouth, RNA in situ) PMID:17604726
- tpi1b: (Segmentation:20-25 somites, RNA in situ); (Segmentation:26+ somites, RNA in situ); 3 more
- trib3: (Pharyngula:Prim-5, RNA in situ) PMID:24292884
- trim46a: (Segmentation:14-19 somites, RNA in situ) PMID:33717417
- trim69 (tripartite motif containing 69): (Hatching:Long-pec, RNA in situ) PMID:27050765; (Pharyngula:Prim-5, RNA in situ) PMID:27050765
- tsc2: (Pharyngula:Prim-5, RNA in situ) PMID:20959633; (Pharyngula:Prim-15, RNA in situ) PMID:20959633
- tsc22d1: (Pharyngula:Prim-5, RNA in situ) PMID:38850245
- tshz1: (Pharyngula:Prim-5, RNA in situ) PMID:17035100
- tshz3a: (Segmentation:20-25 somites, RNA in situ) PMID:21714061; (Segmentation:14-19 somites, RNA in situ) PMID:21714061
- tshz3b: (Hatching:Long-pec, RNA in situ) PMID:21714061; (Pharyngula:Prim-5, RNA in situ) PMID:21714061; 2 more
- tsn: (Pharyngula:Prim-5, RNA in situ)
- tspan7 (tetraspanin 7): (Segmentation:20-25 somites, RNA in situ); (Segmentation:26+ somites, RNA in situ); 3 more
- ttll10 (tubulin tyrosine ligase-like family, member 10): (Pharyngula:High-pec, RNA in situ); (Hatching:Long-pec, RNA in situ)
- tuba1b: (Segmentation:20-25 somites, RNA in situ); (Segmentation:26+ somites, RNA in situ); 1 more
- tuba1c: (Segmentation:20-25 somites, RNA in situ)
- twist1a: (Segmentation:10-13 somites, RNA in situ) PMID:17567594; (Segmentation:5-9 somites, RNA in situ) PMID:17567594
- twist1b: (Segmentation:10-13 somites, RNA in situ) PMID:17685477; (Segmentation:20-25 somites, RNA in situ) PMID:17567594
- twist2: (Pharyngula:Prim-25, RNA in situ) PMID:17685477
- twist3: (Segmentation:20-25 somites, RNA in situ) PMID:17567594; (Segmentation:10-13 somites, RNA in situ) PMID:17685477
- txndc12: (Hatching:Long-pec, RNA in situ) PMID:30359749; (Pharyngula:Prim-5, RNA in situ) PMID:30359749
- uacab: (Pharyngula:High-pec, RNA in situ); (Pharyngula:Prim-5, RNA in situ); 6 more
- ube2h: (Pharyngula:Prim-5, RNA in situ) PMID:37208785; (Hatching:Long-pec, RNA in situ) PMID:37208785
- uchl1 (ubiquitin carboxyl-terminal esterase L1 (ubiquitin thiolesterase)): (Pharyngula:Prim-25, RNA in situ); (Hatching:Long-pec, RNA in situ); 2 more
- unc5b: (Pharyngula:Prim-15, RNA in situ) PMID:17708418; (Pharyngula:Prim-5, RNA in situ) PMID:17708418; 3 more
- utp20: (Pharyngula:High-pec, RNA in situ); (Hatching:Long-pec, RNA in situ)
- valopb: (Hatching:Long-pec, RNA in situ) PMID:18036148
- vax1: (Pharyngula:Prim-15, RNA in situ); (Segmentation:14-19 somites, RNA in situ); 5 more
- vcam1b: (Pharyngula:Prim-5, RNA in situ); (Pharyngula:Prim-15, RNA in situ); 3 more
- vdac3: (Segmentation:26+ somites, RNA in situ); (Segmentation:20-25 somites, RNA in situ); 1 more
- vegfaa: (Pharyngula:Prim-5, RNA in situ) PMID:23959107
- vgll2a: (Pharyngula:Prim-25, RNA in situ) PMID:21741961; (Pharyngula:Prim-15, RNA in situ) PMID:21741961; 3 more
- vgll2b: (Pharyngula:Prim-5, RNA in situ) PMID:21741961
- vim: (Segmentation:14-19 somites, RNA in situ) PMID:9860133; (Segmentation:14-19 somites, immunohistochemistry) PMID:9860133; 3 more
- vldlr: (Larval:Protruding-mouth, RNA in situ) PMID:22364494
- vps9d1: (Segmentation:14-19 somites, RNA in situ)
- vwc2: (Pharyngula:Prim-25, RNA in situ) PMID:19852960
- vwc2l: (Pharyngula:Prim-25, RNA in situ) PMID:19852960
- wdhd1: (Pharyngula:Prim-5, RNA in situ) PMID:38850245
- wdr12: (Hatching:Long-pec, RNA in situ); (Pharyngula:High-pec, RNA in situ)
- wls: (Segmentation:14-19 somites, RNA in situ); (Pharyngula:Prim-5, RNA in situ)
- wnt1 (wingless-type MMTV integration site family, member 1): (Segmentation:20-25 somites, RNA in situ) PMID:9007239
- wnt10a: (Pharyngula:Prim-15, RNA in situ) PMID:8330668
- wnt4: (Segmentation:20-25 somites, RNA in situ) PMID:14660549; (Segmentation:14-19 somites, RNA in situ) PMID:15630025; 2 more
- wnt8b: (Pharyngula:Prim-5, RNA in situ) PMID:7600994; (Segmentation:26+ somites, RNA in situ); 6 more
- wu:fb17b11: (Hatching:Long-pec, RNA in situ); (Pharyngula:Prim-25, RNA in situ)
- wu:fb74g02: (Pharyngula:Prim-25, RNA in situ); (Hatching:Long-pec, RNA in situ)
- wu:fc24e06: (Pharyngula:Prim-25, RNA in situ); (Pharyngula:Prim-5, RNA in situ)
- wu:fq19e02: (Pharyngula:Prim-25, RNA in situ); (Pharyngula:Prim-5, RNA in situ); 1 more
- wu:fq34f01: (Pharyngula:Prim-25, RNA in situ)
- wwtr1: (Segmentation:10-13 somites, RNA in situ) PMID:26478012
- xylt1: (Hatching:Long-pec, RNA in situ) PMID:21901110
- yaf2: (Hatching:Long-pec, RNA in situ) PMID:16891308; (Pharyngula:Prim-5, RNA in situ) PMID:16891308
- yap1: (Hatching:Long-pec, RNA in situ); (Pharyngula:Prim-15, RNA in situ); 2 more
- zbtb4: (Hatching:Long-pec, RNA in situ) PMID:20978132
- zc4h2: (Pharyngula:Prim-5, RNA in situ) PMID:23623388; (Hatching:Long-pec, RNA in situ) PMID:23623388
- zdhhc15b (zDHHC palmitoyltransferase 15b): (Pharyngula:Prim-5, RNA in situ) PMID:26095893; (Hatching:Long-pec, RNA in situ) PMID:26095893
- zdhhc16a: (Pharyngula:Prim-5, RNA in situ) PMID:26663717
- zeb2b: (Hatching:Long-pec, RNA in situ) PMID:18351671
- zfhx3b: (Pharyngula:Prim-25, RNA in situ); (Hatching:Long-pec, RNA in situ); 4 more
- zfhx4: (Segmentation:14-19 somites, RNA in situ); (Segmentation:20-25 somites, RNA in situ); 2 more
- zfp36l1a: (Segmentation:14-19 somites, RNA in situ); (Pharyngula:Prim-25, RNA in situ); 6 more
- zfp36l1b: (Pharyngula:Prim-15, RNA in situ); (Segmentation:26+ somites, RNA in situ); 3 more
- zgc:100846: (Adult, RT-PCR) PMID:23720273
- zgc:112052: (Pharyngula:Prim-5, RNA in situ)
- zgc:114041: (Segmentation:14-19 somites, RNA in situ)
- zgc:171844: (Hatching:Long-pec, RNA in situ) PMID:26426478
- zgc:174888: (Segmentation:26+ somites, RNA in situ); (Segmentation:20-25 somites, RNA in situ); 1 more
- zgc:64022: (Pharyngula:Prim-5, RNA in situ); (Segmentation:26+ somites, RNA in situ); 1 more
- zgc:92360: (Pharyngula:Prim-15, RNA in situ) PMID:40088134
- zic1: (Hatching:Long-pec, RNA in situ) PMID:18191121; (Segmentation:14-19 somites, RNA in situ) PMID:18191121; 4 more
- zic2a: (Segmentation:14-19 somites, RNA in situ) PMID:23937294; (Pharyngula:Prim-5, RNA in situ); 3 more
- zic2b: (Pharyngula:Prim-5, RNA in situ)
- zic3: (Larval:Day 5, RNA in situ); (Larval:Protruding-mouth, RNA in situ); 5 more
- zic4: (Hatching:Long-pec, RNA in situ) PMID:18191121; (Segmentation:20-25 somites, RNA in situ) PMID:18191121; 1 more
- zic5: (Hatching:Long-pec, RNA in situ); (Pharyngula:High-pec, RNA in situ)
- znf143a: (Pharyngula:Prim-5, RNA in situ) PMID:31969120
- znf143b: (Pharyngula:Prim-5, RNA in situ) PMID:31969120
- znf488: (Pharyngula:Prim-25, RNA in situ); (Pharyngula:Prim-15, RNA in situ); 4 more
- znf503 (zinc finger protein 503): (Segmentation:20-25 somites, RNA in situ); (Segmentation:26+ somites, RNA in situ); 1 more
- znf536: (Segmentation:14-19 somites, RNA in situ); (Segmentation:14-19 somites, RNA in situ) PMID:38331943; 7 more
- znf804a: (Pharyngula:Prim-5, RNA in situ) PMID:38850245
- zp2.6: (Pharyngula:Prim-25, RNA in situ); (Pharyngula:Prim-15, RNA in situ)
- zswim5: (Segmentation:14-19 somites, RNA in situ)

Identifier: ZFA:0000109
Synonyms: prosencephalon
Parent terms: is a anatomical entity; is a multi-tissue structure; part of brain
Child terms with annotated genes: telencephalon (1833); diencephalon (2112); forebrain ventricle (15); telencephalon diencephalon boundary (5); thalamic eminence (27); lateral forebrain bundle (9)
